Therapeutic Target Database, clinical trial target

Drugs by highest clinical status
Phase 2: A-6 (modulator); SPL-108
Phase 1: BIWA 4
Terminated: Bivatuzumab mertansine

Function: Participates thereby in a wide variety of cellular functions including the activation, recirculation and homing of T-lymphocytes, hematopoiesis, inflammation and response to bacterial infection. Engages, through its ectodomain, extracellular matrix components such as hyaluronan/HA, collagen, growth factors, cytokines or proteases and serves as a platform for signal transduction by assembling, via its cytoplasmic domain, protein complexes containing receptor kinases and membrane proteases. Such effectors include PKN2, the RhoGTPases RAC1 and RHOA, Rho-kinases and phospholipase C that coordinate signaling pathways promoting calcium mobilization and actin-mediated cytoskeleton reorganization essential for cell migration and adhesion. Cell-surface receptor that plays a role in cell-cell interactions, cell adhesion and migration, helping them to sense and respond to changes in the tissue microenvironment.
Synonyms: Phagocytic glycoprotein I; Phagocytic glycoprotein 1; PGP-I; PGP-1; MIC4; MDU3; MDU2; LHR; Hyaluronate receptor; Hermes antigen; Heparan sulfate proteoglycan; HUTCH-I; GP90 lymphocyte homing/adhesion receptor; Extracellular matrix receptor-III; Epican; ECMR-III; CDw44; CD44 antigen
Gene: CD44
Target: Extracellular matrix receptor III (CD44)
